Set: HCC2998 (part 1 of 2)
Species: Homo sapiens
Database: Harmonizome dataset BioGPS Cell Line Gene Expression Profiles
Set type: cell line
Association: gene-cell line associations by differential expression of gene across cell lines
Measurement: gene expression by microarray

High expression (1175):
TTC22, ADAP1, BCL2L14, FUT2, ATP10B, SLC6A20, CDH17, SLCO2B1, KLK10, KLK11, DSC2, SKI, NDNF, BAIAP2L2, CHM, TDRD12, UGT8, LCN2, S100A14, ATP2C2, ESRP1, MAPK13, FUT6, FUT3, NOS3,
FHIT, INPP5J, GALNT8, ZC2HC1C, GK, RPP25, B3GNT3, SLC44A4, SLC67A2, GUCY2C, TNFSF13, FAM131B, ATG10, CASP5, DPEP1, TM4SF4, ELMO3, TRIM15, AKR1C4, LRRC8B, SACK1E, NR1H3, HNF4G, HDHD3, ARHGDIG,
CES1, KLF13, KLK1, CDX1, GK3, CLDN3, CLDN4, CLDN7, PRRG2, ANXA13, CXCL11, MYH14, SLC9A3, S100P, PAFAH2, TRABD, KCNQ1, MYH4, PIP5K1B, GPR35, CLDN15, LGALS9, LAD1, KLHL12, ADORA3,
RTEL1, LFNG, ASCL2, GFPT1, AXIN1, DOCK6, PLA2G2E, AP1AR, FFAR3, REG3A, CACNA1B, H3C3, DNM2, CSF3R, ACOT13, ATP2A1, AKAP3, CLCN3, WASL, ABLIM1, KCNK7, GSDMB, BCR, C19orf73, PLVAP,
MCCC2, RBCK1, COG5, OCLN, G6PC2, ZNF593, STX3, MDH2, ABHD11, UBE2K, CCDC51, PLXNB2, NEK3, FBXO42, URGCP, CTH, ITPKC, ATOH1, SLC7A1, TM4SF20, SLC6A7, DCAF11, MISP, TAAR5, TST,
ANKRD11, CADPS, ADIPOR2, NSMF, HEPH, NUP58, INPP1, CTAGE9, DNAJC3, TSPAN8, GCNT3, CCDC170, PECR, ADRA2A, EPHA1, MUC13, TMEM62, PRSS8, STK11, PLBD1, CALML4, PRR15L, CYP2J2, APOL6, MXD1,
TRPM4, TUBAL3, TTC38, MST1R, GPD1, STAP2, GPA33, MYO1A, LGALS2, LGALS4, PTK6, RAB25, CTDP1, ARHGEF16, MIR9-1HG, MED18, CBLC, DSG3, LMO7, ISG20, YOD1, DHX58, PLEKHG3, CDX2, PTPRH,
ULBP1, PRSS16, TOM1, OVOL1, TRIM31, CEACAM5, CEACAM6, AHCYL2, SLC35C1, ZNHIT2, ULBP2, RNF43, CABYR, BCL2L10, POU3F3, ADAM30, DNAJB9, AKR1C3, SLC5A1, ASIC3, GALK2, MTNR1B, RASSF7, PCK2, OR2W1,
PSORS1C2, OPN1SW, DNAH17, PRKCG, TLK1, OSBP, GMDS, SERPINB8, LLGL2, PTBP3, ZXDC, TSPO, DNAJA3, YY1, GALE, OR7E47P, SEPHS2, MOCOS, MSX2, DGKQ, SIL1, JOSD1, DGAT1, TRAPPC2L, SLC25A42,
DIAPH3, DOT1L, PUDP, RAB14, ENTPD6, TP73, FNDC3A, TGFBRAP1, EPRS1, AIMP2, FGF3, P4HTM, FRMD1, MON1B, LTBR, KRCC1, EFCAB6, KLHL11, TMC7, CEP72, RAB40C, TMEM80, RNF103, PKP3, PGP,
NAT1, DHRS1, CRYBG2, GLCE, AKR1C2, XPO4, SLC38A10, PPP1R10, FAAH, KLK14, ARHGEF5, SMPD3, TMC5, ALDH3A1, TH, CYP3A5, PLLP, XK, APBB3, IL20RA, ERMAP, VILL, ZNF215, FUT1, SHBG,
GPD2, IFI27, RNASEL, SPRING1, ANKZF1, PARM1, CYP4F11, ARHGAP32, SLC25A40, KRT20, CDH1, IRF6, EDAR, WNT11, PAK6, PIWIL1, TAFAZZIN, CYP4F3, TMPRSS2, GPX2, DDC, MTRF1, PPFIA3, CD101, STX17,
E2F4, ABHD2, REG1A, LYZL6, ZNF292, IRF7, STK24, EPS8L1, RESF1, RAD50, SLC7A4, IVD, UBE2D3, EML2, PIWIL2, SLC3A2, CYB5B, LIAS, SYT12, OR51E2, CASP8, PNPLA4, NKAIN1, ELF1, CASP6,
CLPS, SSTR1, CNIH1, TRHR, GNB3, ENOSF1, PPP1R2C, FOS, ZFP36, CTBP2, TMBIM6, LRP2BP, GLOD4, MEP1A, LUZP4, CPNE6, GORASP2, CUL4A, SLC35A3, ARHGEF10L, DCAF10, PLEKHH3, RHBG, KLHDC10, TEX264,
ARSF, TES, CDC14B, POU4F3, TTTY2, HCRTR1, CPT2, RAB6A, DNASE2, UBOX5, CYP2A7, GPALPP1, KHNYN, CD300C, WDR44, GNLY, ZNF33B, ANKRD13C-DT, KBTBD2, CEPT1, HSD17B4, MRPS35, LAMTOR3, ECHDC2, CERT1,
TNFSF8, EPS8L3, OVOL2, TMEM33, SPTLC2, CALML5, GGT5, BDH1, SPTA1, NEUROG3, FOXD3, ERBB2, ICA1, AFDN-DT, LENEP, NAT10, SIRT7, LRRC1, KDM7A, HOXB9, BAIAP3, ZNF75D, LMTK1, ZNF165, SLC46A3,
HKDC1, PLEKHA6, SLC18A2, HSD11B2, MYO15B, MLXIPL, CTC1, EHF, HDAC11, VIL1, AKR1B10, DNAJC22, FUT4, PPFIBP2, EPN3, AMACR, HPGD, CXCL3, ARSA, IL22RA1, INHBE, USH1C, KBTBD11, ACTL8, OPLAH,
RUBCNL, TMPRSS4, CFTR, RABGGTA, FGFBP1, RCHY1, KATNBL1, NCK1, SAP18, CLIC1, PTER, PROSER1, RAB11FIP1, CRYL1, SLC68A1, PPIP5K1, TEX28, APOBR, BAZ2B, FAM110D, CRYGA, MAPK8, DSG2, CCDC177, SLC7A11,
EPCAM, PLEK2, AQP8, SLC38A1, TFDP1, ATXN7L3B, PIBF1, LIPT1, SLC6A6, KCNK13, TMEM248, AGXT, USP10, TM9SF3, IRF9, SLC12A7, PPP1R26, CASK, ASIC2, XRCC4, SCN5A, HIPK3, TOM1L1, CCIN, INHA,
KRT19P2, CDC37L1, SERP1, AGAP1, TMEM106B, SPINT1, PLSCR2, SLC13A4, DIO3, ECI1, COL17A1, C1orf159, ZNF770, APOBEC1, HLA-G, SLC12A2, TDP2, MOB4, WDR59, MPHOSPH8, OPRD1, ETNK1, LSR, RNF41, ORC2,
FLAD1, IFNGR1, CKMT2, EXOSC8, AKR1C1, MS4A5, PRKCZ, GSTP1, PTPN4, DNAJB14, AVL9, REG1CP, YJU2B, TJP3, SH3YL1, MUC1, PI3, ITGB6, FAM163A, ZNF783, CDC50B, ADM2, LIMK2, ANXA9, MX1,
PPP2R3B, FGFR4, DDN, TM4SF5, PKP2, TNNI3, ENPEP, RCL1, PIGL, SMPDL3B, ZDHHC14, OAS1, MTMR11, GIPC2, SH2D3A, NUDT6, HLA-DOB, GABPA, LZTS3, TRIM17, SPTBN5, TSNAXIP1, COQ6, UPF1, ORC4,
ST14, KCNJ1, PLA2G2D, HCP5, STAT6, KLF4, KCNMB2, TARP, KCNH4, ARFGEF1, BOK, NEIL1, AGRP, DDX28, C11orf21, FMO2, COA7, CPLANE2, ETS2, TM9SF2, NARS1, RBM41, ETHE1, A4GALT, LAMTOR2,
RIOK2, SLC25A28, RFXAP, DOK3, PDSS2, ANKMY2, GDAP2, SCNN1D, KLF5, METAP1, DOC2A, TLR8, RHBDL1, HAS1, SENP3, SCGN, KCNA2, SPAG11B, ESRP2, AGPAT2, DFFB, QRSL1, VPS4B, HSD17B12, CLEC16A,
ARFGEF2, MRPL57, UTP14C, GOLGA1, HLA-A, NDUFAF1, CNOT1, BTRC, AFTPH, CHST5, SIX5, ATP11A, TMED5, GNAT1, RFXANK, EIPR1, AASDHPPT, KLK8, OTUD4, ANKEF1, LTC4S, YWHAH-AS1, KIF16B, TCF20, BMP15,
TRBC2, GCGR, NAXD, TCL1B, ATP9B, TNFSF15, DCP1A, F12, DUX1, ICAM5, FECH, NTHL1, ITPR3, ACAA2, SLC25A15, RSL1D1, GCLC, MYBPH, SPPL2B, BCO1, ARF1, PRPF40A, NHERF4, ADD3, DDX60,
SLCO1B3, GMEB1, NR0B2, GDPD3, SLC37A1, MAP2, KLK6, PRSS3, FICD, ZNF473, TRIM29, ADIRF, MSLN, XPNPEP3, KCNJ2, C1orf116, SPINK1, COBL, IRF8, MOB3B, FOXO1, PLAC4, CCT6B, SEMA3B, GRIN2D,
CD14, ELF3, IFI6, RAB3D, PEX7, MSRB1, YBX2, GIMAP5, PLSCR1, TMEM176B, CEBPA, MAP2K6, CEBPG, GOLGA5, BMX, APRT, GTF2B, OSGEP, PAX7, PTPRT, EPB41L4A, TRAK1, TRPM8, AMH, ERO1A,
MLYCD, SLC7A9, RFPL2, NCOR1, FAR2, PYGM, PPP1R3D, TREML2, TGFBR2, FCGRT, KRT83, ALDH2, WWOX, PPP1R11, KCTD5, P2RY4, RPS6KA5, OBP2A, CERS6, ZHX2, ITGB4, INAVA, GAREM1, OGDH, BAG5,
SLC17A5, KEL, SMAGP, GRIP2, EIF4A1, GALR1, CGA, ZDHHC3, ALAS1, ATP5F1B, NUDT13, RPS6KB2, INPP5K, BAK1, KHK, COXFA4L2, SETMAR, LY75, KIF5B, GJA9, PYCR1, CEP131, GPR32, SIGLEC1, RAPSN,
UBR4, DHRS7B, DNM3, DNASE1L3, OARD1, PRMT7, H2AC4, TMEM74B, MYL11, DNPEP, TWF1, LOC100507424, BCKDHB, IGKV3-20, PTPN3, ENOX2, APBA1, NBR2, CCT8L2, ARL4A, TFEB, ACOX1, PFKFB4, GTF3A, ZNF576,
MCM9, P2RX6, AKAP1, SSUH2, HLCS, SYK, ATPAF2, BIK, UNC5B, PRSS2, GRB14, LPAR2, TIMP4, LAMP3, DCAF16, POLM, RASIP1, ECHDC3, KRT23, HYAL1, HGD, FA2H, CCND2, PRICKLE3, PRSS22,
SNTB1, MYL5, TKFC, LOC100130741, PRY, ALDH1A1, IGF2BP3, RETSAT, RDH5, JUP, SMAD9, MTUS1, NAA80, DPF1, CLCA1, ODF1, POF1B, SCN2A, HGFAC, VNN3P, MMACHC, GFRA4, ADAM15, SPRYD7, MYOG,
FBXL6, UPK3B, CDH20, BORA, NUFIP1, TFCP2, ZNF446, C2, RASL11B, OR7E14P, AMOT, ZNF239, HOOK2, FHL3, PSEN1, P4HB, TPPP3, TOR1A, PLEKHB2, TAS2R9, SLC35A2, RPL19, CLC, LILRB1, MRPS31,
TBX19, COX5A, CHCHD2, PTPN9, H4C1, GLG1, ASS1, DCTD, UCHL5, KIF13B, CHAD, NMI, BACH1, LY6G5C, MPST, GMPPB, MGMT, FOXJ3, TOR4A, POU5F1P3, KCTD13, FBXW4P1, ARK2N, ADNP2, GPR4,
GJB5, UCHL3, MCF2L, LRRC3, HPSE2, ALG5, AFDN, TRIM26, ZNF574, MAN1A1, ATF5, COA4, TFIP11, PMM2, TRIP11, NUP98, ALOX15, SYNGR2, EFNA4, CYB5A, DCAF17, THRA, NXPH3, HAP1, TLR2,
TRIB3, POMZP3, VPS26C, CST5, SINHCAF, GPT, NCBP3, TRAF4, ARHGEF7, CCDC6, C10orf95, AQP9, CDS1, FERMT1, GATAD1, RBM47, AREG, NLGN3, MACROD1, SUCLA2, PERP, SIGLEC9, MORC2, DCTN4, ST8SIA2,
MRPL52, PLPP2, LACTB2, CDK18, CXCR3, CRY2, ZNF467, CCNT1, ARAP2, PAIP2B, PTCD2, SERPINB5, LYZ, HERC6, CCL20, PIK3C2B, MST1, TNFRSF10D, PIK3R2, KCNH2, EN2, CORO2A, IDUA, ADGRE2, ETV6,
PLEKHA8P1, MAPK11, CXCR5, MYRF, GOSR1, GRM2, DAB1, SULT4A1, KYAT3, ACADVL, VAV2, B9D2, ZCCHC14, MLEC, GAPDHS, RENBP, PAK1, PFKFB1, SREBF1, RABEP2, PLCB3, CNKSR1, GLYR1, RASSF9, NSUN3,
CCDC87, PALB2, KLHL27, VRK3, ALPK3, IFITM1, FBXL4, TPPP, PROX1, GPR21, GJB4, SDK2, MPPE1, N4BP1, FABP1, FZD8, CPPED1, CELP, MYO5C, NMUR1, HAPLN2, FAM30A, AP1S1, MACROH2A1, NXF3,
SLC67A1, IFIT5, MAP7, PTPRB, HSD17B11, PCSK7, CRTC1, RNF170, TREM1, LRBA, GAS8-AS1, CD2AP, FANCF, HS3ST2, MLX, ZPR1, CCNB1IP1, PPP4C, PARP11, CASP3, SULT1A2, GSR, INHBC, TPSAB1, UBXN4,
BID, EBAG9, FAT1, PDCD6IP, FLT3, HLA-E, AFG3L2, GPHN, BRME1, CARMIL1, BRCA2, EMC8, SARS1, LRRC41, PRKAR1B, USO1, IDH1, OXCT2, PLA2G12A, NQO1, CHMP1B, GART, ESRRA, IVL, GPR68,
CALB2, DUSP13B, RNASET2, SPIN2A, XPNPEP1, LHB, PLEKHA1, SLC2A1, TWNK, PRTN3, AQP6, HHLA1, GTPBP2, SLC25A20, MCMBP, KLF3, SLC16A5, SENP2, ZFR, IL32, TACC2, CNNM4, RWDD2B, GARS1, AP1G2,
SCGB2A1, ETFB, LRFN4, NPL, CEACAM1, SPX, DOK4, PGGT1B, CALB1, GABRB3, RSAD2, SULT2B1, LGR5, ABCC2, PTP4A3, CDK6, SFI1, PLEKHA4, NOD1, KIR2DS2, NRL, MX2, HS3ST1, MKS1, CD46,
ST7L, NAT2, MICALL2, RUNX2, LYPLA2, LINC01565, SRPRB, CA7, BMP3, GABRP, OR52A1, CDC25C, ARHGEF9, VSIG10, MYH7, YIF1B, NADK, CYBA, ELL, FOXN1, ACSL5, LRIF1, GLS, MRPS12, MTMR6,
ATF6, SERPINF2, LOC157562, NSUN7, ACRV1, LAMP1, SOX18, TIAL1, TAS2R1, MORN1, ERBB3, COX5B, HOXA3, TTC12, GPRC5C, NUDCD3, CDON, NPAP1, ASNS, MANSC1, KCNK1, INTS5, ARID3A, GUK1, CEACAM4,
ARHGEF15, HMGCL, USP18, AP3D1, EXTL1, GPR12, SERINC5, FXYD3, TNR, EPB41, ANKRD17, TAF5L, CFDP1, PPP3R1, PCDHA10, TALDO1, OR2S2, RALA, P2RY2, RASAL1, MLXIP, RCVRN, DDAH2, MGRN1, NXF2

Low expression (3002):
WNT1 SLC25A30 TAAR2 ENTPD3 CNTLN HSD17B3 LOC100507397 HPX ADGRA2 RGSL1 ECE2 H3C1 EPX PAQR5 CHRM4 ARRB1 JAM2 ZFP37 GHRH FOLH1 ANK1 FAM110B LDHC DIO2 BFSP2
MYCNOS KRT76 GNRH2 C1QB ETNK2 CACNB1 GPR27 DNAI2 SOX21 MBL1P CCR1 OR2F2 TMPRSS5 RIC3 EMID1 CIRSR ASCL1 SLC2A11 DNMT3L IGL ATXN8OS SLC8A1 PCDHA2 INSL5 CCDC70
AVPR2 PDE8B P2RX3 NPTX2 WNT2 SHOX RGR ADRB2 DGKG CACNB4 IRX5 TM6SF1 PPP1R37 LINC01558 TTPA CHGA PDHA2 ADAMTS3 SLC1A2 PSG9 CD3D LOC646934 LINC00312 LRRC37BP1 NFIC
DTX3 FBXO22 VPS53 PAGE4 MYCT1 OCLM LTB4R SCN11A DIO1 HCN4 DEFB4A NPY4R CACNA1H NCR1 GAGE3 GJC1 SFTPD PNLIP GCNT2 NKX2-2 PRLR KCNH1 WSCD2 OMG ADAMTSL4
PLCG1 CELA2B DNAH2 SERPINB7 ZNF771 PRKN LY6G6C RPGRIP1 NRGN TRAF3IP3 ARSL RS1 FOXF1 SYN3 DNAJB5 CACNA1D AMBP GSTT4 BPIFA1 PDX1 COLEC10 SYNE1 FMNL1 CD1B FGF14
PIGT CFHR2 SAMD14 RASL10A RAB40A PTN ITGA10 ATP6V1B1 ABCB11 ZFR2 TTLL7 FAM124B GUCY2D IL12RB2 NDST4 SP140L KCNJ6 SULT1B1 MAP9 TLX2 FLVCR2 TTYH1 KIAA0087 TTBK2 FEZF2
RAB8B HDC GSTM5 SLC12A4 VASH2 HSPB2 CASS4 TEX13B PLPPR1 NEUROD6 DCSTAMP GDNF MAGEL2 PDE1A PTPRJ TMEM35A ST6GALNAC2 WHRN NARF NR1H4 CDSN GIP PHAF1 MRPL33 ZBTB16
NPY1R ARL15 ARAP3 TMEM209 TSGA10 NTRK2 CCDC81 ITIH1 RGS9 KCNK3 PRDM10 CRLF2 AMBN HSPB6 N4BP2L2-IT2 SLCO1B1 PPFIA4 COL11A1 DPYS FILIP1L CTAGE1 TACR3 RNASE2 FRMPD1 DENND5B
VPS37A L1TD1 CHRNA10 GMPR CRYBA4 MAGEB1 TBXT F9 RBMXL2 SLC26A1 SOX1 PDE10A HCG9 CD160 NACAD HCG4B ZFP30 PDZD2 DRC9 APOBEC3A ANGPTL3 KLRB1 ZBTB10 GPR183 DRD1
NEFM SH2D1A FZD4 SLC24A3 DOCK2 SPINK5 SSTR4 EMX2 SOX17 CES1P1 ZNF286A VPS50 GARNL3 DIRAS3 SLA CCNA1 SOX14 ARL3 PITX3 GHR CYP4A22 SUV39H2 FRMD4A PTGER1 NKG7
UPK1B IL18BP HPD GZMA IFT70A CD1D ADPRH GNG7 CPA1 ZNF780B SULT1C2 ATP11B SOX10 ST8SIA4 S100A7 KLHL28 ETS1 GRIN2B BHMT SMR3B HOXB8 NAP1L3 ATP1B4 EBF2 AGTR1
WNT6 CD72 KCNK15 S100A9 FCGR1A NGFR CHRNA3 RNASE3 CHRNB3 DCHS2 BIN2 IL1RAPL1 MADCAM1 NTN3 OGDHL CLSTN2 SLC18A1 GNAO1 DMRT1 FBXO40 IRF5 SMPX RHOBTB1 SLC22A2 CRISP2
PFDN4 ACACB PBLD ZNF222 CDH22 CD244 CCN6 NLRP3 SCNN1B JPH3 DSG1 AP3B2 CPLANE1 DCHS1 OR3A1 HMHB1 ABCA6 MYL7 ACTL7B IL21 CSF2RB CXCL12 ANKRD40CL KDM4D CCL13
PTGIS MYL3 NCKAP1L GPLD1 GCM2 SYT1 MAGIX FMO1 CEP162 GJA3 NRIP2 LINC00115 PACC1 IL1R2 DEGS1 KCNJ12 MXD3 GSC2 CAMK1D NOX1 NEB HOXB1 GAP43 IGHM MGAT5
CRABP1 GPR25 ASCL3 THRAP3 SSTR3 ZNF155 SPATA7 ASTN1 LHX3 THBD TNFRSF17 CHRNA9 EDNRB NR5A1 AK5 DENND2B RSPH6A ZNF423 CR1 WRNIP1 RASGRP3 MKRN3 SERPINI2 SLC9A6 RASL12
ARHGEF38 ZNF280A SELENOP NRXN2 SYNDIG1 CERS4 TREH PEX5L LHX5 TIMM50 CNGA3 PCLO F13A1 GABRA6 GP5 AQP1 PCNX1 SFRP4 ONECUT1 FZD1 ITIH3 NPAS3 ZBBX FGG LALBA
ADCYAP1 GPR45 RFPL1S GDF10 CXCR6 AEBP1 FSCN2 IKBKE JAKMIP2 CX3CL1 TYRP1 CSRP3 ARAF FAM149A ANKH LRP5L EFNA2 OR1D2 DELEC1 CLEC5A IGF2-AS ITGA8 MAPT ITIH5 PAPPA
GPR75 AKAP4 TGFB2 CD200 MPO ETNPPL TOX RBP4 HAO1 MYOM1 HTR7 IRAG2 CHI3L2 FMO6P PDE6G TUBBP5 TNFAIP6 VRTN CLCA4 UPB1 NTRK1 ABCC8 MEGF6 SCN3A PPP4R4
ELMO1 CCR8 FLI1 SYCE1L ANO2 SLC2A5 LRRC37A3 NTS ZNF550 GVINP1 TMEM40 RND1 IL7R SLC26A3 SRD5A2 H3C7 GPR37L1 MAGEA4 MAGEA8 ENTPD1 COL8A2 CYP7B1 TGM3 CDH12 ADAM18
SLC4A8 PTPN13 PIAS3 LOC644450 PTHLH ADAM7 TEX11 SLC17A6 FARP1 PRKAA2 MYH13 IL2 RIMS1 GABRA3 CALML3 FGF20 BTG4 OR3A2 RRAD DCX CYP46A1 GPR85 HOXA2 PIP4K2B DCLK1
ZNF365 CD163 HYAL4 SKIL ATP8B4 MUC5B CFAP44 PDLIM3 SNCAIP NDP HOXC11 TFDP3 AADAC ZNF250 KRT1 ZNF41 OLFML3 DIS3 PSG7 GREB1 TNP1 EFNB3 KLK2 FBLN2 DHX57
ATXN7L1 CRHR1 BBOX1 SLC6A15 TPH1 RIPOR2 HTN3 RPGRIP1L TACR2 ALOX12 TCP10L3 SRY NAIP IMPG2 OLFML1 PHACTR1 FCER1A LIPF CAPN11 HSD3B1 LPL C3AR1 ANKRD34C ZFP69B CYP2U1
GYS2 NR2E1 CD28 LRRC49 CNTNAP3B MATN4 SLCO1C1 ADRA1D RAD51D ADD2 MRAS PPP1R1A NRXN3 PP14571 COL4A4 P2RY14 LILRA5 GABRA5 CNTN1 PCDHA6 GABRB1 ANO3 PPBP PLA2G1B PRKCB
SLCO5A1 LOC220077 KRT85 ZNF197 KRTAP4-7 CRACDL MTUS2 DCN PSG4 ITGA5 OPCML NEUROG2 DSC1 PPP2R2B DUSP21 MCOLN3 RNF17 WNT8B ENOX1 STAT4 PHLPP2 VASH1 FLJ20712 GABRA2 LRRC75B
S100G FAM168A PRAMEF10 CBX6 NRDE2 SLFN12 RFPL3S MAB21L1 TYR HLA-DRB4 CDKL2 CELA2A PPP1R9A MACF1 XYLT2 STON1 PDZK1 PALMD CA10 ADH7 USH2A NHLH1 GRIK2 CD86 RNF19A
RTN1 ACADL ATP6V0A4 HBQ1 MAGEC1 C5AR1 H1-1 GPR87 RAI2 TGM4 ANKRD7 KPLCE LILRB2 VNN2 PRND MEOX1 CATR1 CCDC40 SLC1A7 DUOX2 MLLT1 KIF5A CHD2 MTERF1 ACVRL1
DMD MTSS1 ZNF529 LGI1 CLEC7A KANSL1L EMILIN1 FXYD7 NAALAD2 CRISPLD2 ANKRD6 ANKRD1 RIMS2 ITPKB APOA2 ACKR3 BSN SERPINB4 CPEB1 GPR171 DUT COL6A3 PKD1L1-AS1 POM121L2 KRT75
SYN1 GPX7 CYP21A2 PSME3IP1 SLC38A3 FCER2 CYP2C8 ASPA GPC3 SCN7A ARHGEF26 ZHX3 IL17B KCNA10 VEZT CST8 TMEM100 C9 H2AJ SYNPO2L HTR2C SLC6A14 GFM1 PHF21A LRRTM2
LCE2B GSG1 SCPEP1 RNASE1 FETUB HDGFL3 JHY FCGR3B GBX2 TRMT9B CTAGE11P CD247 RGS7 RCAN2 SULF1 CENPF CA5A CACNA2D2 SLC17A2 IGKV1D-8 FCGR2B ST8SIA1 PLA2G7 DNMT3B CHL1
NLGN1 ZNF544 KRT33B CCR7 IFNG ZNF10 F5 NLGN4X DENND4A ATP10A SRD5A3 SGCG PDE6H SEPTIN6 OR2F1 ADGRL4 SPOCK3 PDC FAM13C SLC4A3 ADAM28 TMOD2 LOC100287387 PTPRR KDM5D
MSH4 LOC100294145 UNC5C KRTAP1-3 IFNA1 DNAH9 SLC52A1 ZNF281 FXYD1 DGKB BMP1 CIITA ZNF440 TEX15 TLE1 THBS2 ECI2 GAGE1 LIN7A KCNA5 LTF UGT2B4 TULP1 NCF1C CFAP45
PHF7 ASMT RAB9BP1 HTR7P1 MUC16 HAVCR1 HLF PCDHB6 BARX1 MMP10 CCDC144A ART3 HTR1B CYP7A1 SLC35G2 OTOF NPY5R SERPINF1 PARD6B SLC49A3 BLZF1 NOVA2 AGO4 FAM135A SLCO3A1
ADCY10 PCSK1 MRTFA IGSF6 LOC283683 PHLDB1 C4BPA PDZD7 CROCCP3 SERPINA4 PLCL1 SHANK1 KCND3 OXT BDKRB1 RERGL ANP32CP DUSP26 TSKS ZNF671 KIAA1661 MPHOSPH9 GAS2 H4C6 PCSK2
